Organism: Homo sapiens
Source: Enrichr library ARCHS4 IDG Coexp
Set type: genes whose expression correlates most with the named gene across public RNA-seq samples
Resource: http://amp.pharm.mssm.edu/archs4

Genes (299):
ABCA7, ABCD1, ACADVL, ACAP3, AGAP9, AIP, ALDH16A1, AMDHD2, ANAPC2, ANO9, AP000721.4, AP5Z1, ARFGAP1, ARHGDIA, ASB15, ASCL2, ATAD3B, ATG2A, ATP13A1, BAP1, BOP1, BP-2171C21.2, C1orf159, CAMSAP3, CAPN15,
CCDC97, CDC37, CDK10, CEMP1, CES3, CFAP410, CHMP1A, CHTF18, CLASRP, CLCN7, CLIC3, CLPTM1, COMTD1, CORO1B, CPSF1, CRIPAK, CSK, CTDSP1, CYBA, CYP2D8P, D2HGDH, DAPK3, DCAF15, DDX54, DGAT1,
DGKQ, DNM1P34, DNM2, DPH7, DPP7, DRD1, DRD5P2, DUS1L, DUX4L18, DVL1, E4F1, EEF1D, ELMO3, EML3, ENKD1, ENTPD8, EPS8L2, ESPNP, FADS3, FAM174C, FAM193B, FAR2P4, FASTK, FBXL17, FBXL6,
FBXW5, FHIP2B, FOXD4L6, FURIN, GABRR3, GAK, GDPGP1, GFUS, GIGYF1, GIMAP1-GIMAP5, GNB2, GOLM2, GPR108, GRK2, GSDMD, GZMOP, H2AJ, HACL2, HAGHL, HDAC10, HGH1, HGS, HSF1, HSF4, IDUA,
IKBKE, IKBKG, IMPDH1, INF2, INO80E, INPPL1, INTS1, JAG2, KIFC2, KLF16, KRT18P21, KRT18P48, LLGL2, LMF2, LRCH4, LRRC14, LRRC45, MAN2B1, MAN2C1, MAP3K11, MAPKAP1, MCRIP2, MED15, MGAT1, MGAT4B,
MGRN1, MICALL2, MIGA2, MOB2, MOGS, MPG, MROH1, MRPL4, MRPS31P2, MUS81, MVD, MVP, NAGLU, NAPRT, NDOR1, NFKBIL1, NPEPL1, NUCB1, OGFOD2, OGFR, OPLAH, OR2D3, PANX2, PARP10, PAXX,
PCNX3, PCYT2, PEX16, PFKL, PGGHG, PIDD1, PIN1, PKP3, PLA2G12AP1, PLCB3, PMPCAP1, PNPLA6, POLRMT, POM121B, POM121L6P, PPAN, PPAN-P2RY11, PPP1R12C, PPP1R16A, PPP6R1, PPP6R2, PRELID1, PSD4, PYY2, RAB35,
RASSF7, RBCK1, RBM22P2, REXO1, REXO1L8P, RFNG, RGL2, RGS19, RHOT2, RHPN1, RNF126, RNPEPL1, RP11-1099M24.7, RP11-122L4.2, RP11-216L13.17, RP11-2C24.9, RP11-304F15.5, RP11-30P6.1, RP11-368M16.6, RP11-429A20.2, RP11-430H12.2, RP11-440E5.1, RP11-514P8.6, RP11-552F3.12, RP11-555K2.2,
RP11-794P6.2, RP11-795F19.5, RP11-820K3.2, RP11-927P21.9, RP4-583P15.15, RP5-854E16.2, RPS6KA1, RPS6KA4, RPS9P1, RPSAP45, RPSAP48, RPUSD1, RTEL1, RTEL1-TNFRSF6B, RXRB, SBNO2, SCRIB, SCX, SDF4, SELENOO, SEPTIN9, SGSM2, SGSM3, SH2B1, SH3BP1,
SH3GLB2, SINHCAFP3, SIRT6, SIRT7, SKIC2, SLC10A3, SLC22A31, SLC25A10, SLC2A4, SLC2A4RG, SLC33A2, SLC38A10, SLC4A2, SLC52A2, SLC66A1, SLC75A1, SLC9A3P3, SMARCD2, SMIM22, SNAPC4, SPATA20, SPATA2L, SPHK1, SPINT2, SSH3,
STXBP2, TAF1C, TATDN2P3, TCIRG1, TEKT2, TELO2, TEX264, TMC6, TMEM120A, TMEM238, TMEM250, TMEM259, TMSB10P2, TMUB1, TNFRSF14, TOP3BP1, TP53I13, TPRA1, TPRN, TRABD, TRAJ44, TRAV2, TRBV7-5, TRMU, TSSC4,
TTC17, TTC38, TWF2, TYK2, VILL, WASH2P, WASH3P, WASH6P, WASHC1, WDR45BP1, XRCC3, XXBAC-BCX360G3.2, XXBAC-BPG541D20.6, XXBAC-BPG554J19.2, YBX1P4, ZAP70, ZBTB22, ZBTB7B, ZC3H3, ZDHHC12, ZFTRAF1, ZNF209P, ZNF316, ZNF865

Gene list: ADCK5 IDG kinase ARCHS4 coexpression
